tnfsf14
Homo sapiens, Harmonizome dataset GeneRIF Biological Term Annotations

tumor necrosis factor (ligand) superfamily, member 14. The protein encoded by this gene is a member of the tumor necrosis factor (TNF) ligand family. This protein is a ligand for TNFRSF14, which is a member of the tumor necrosis factor receptor superfamily, and which is also known as a herpesvirus entry mediator (HVEM). This protein may function as a costimulatory factor for the activation of lymphoid cells and as a deterrent to infection by herpesvirus. This protein has been shown to stimulate the proliferation of T cells, and trigger apoptosis of various tumor cells. This protein is also reported to prevent tumor necrosis factor alpha mediated apoptosis in primary hepatocyte. Two alternatively spliced transcript variant encoding distinct isoforms have been reported. [provided by RefSeq, Jul 2008] (NCBI Entrez Gene Database, 8740)

Set type: biological term
Association: gene-biological term associations from literature-supported statements describing functions of genes
Measurement: association by literature curation

Genes (4):
- CXCL10 (C-X-C motif chemokine ligand 10)
- CXCL11 (C-X-C motif chemokine ligand 11)
- LTBR (lymphotoxin beta receptor)
- TNFSF14 (TNF superfamily member 14)
